Hypertrophic neuropathy of Dejerine-Sottas
Homo sapiens, Enrichr library Rare Diseases AutoRIF Gene Lists

Set type: genes associated with a disease
Resource: https://amp.pharm.mssm.edu/geneshot/

Genes (112):
SBF2, TRPV4, MPZ, DNM2, IGHMBP2, MYC, LITAF, NRG1, MORC2, GAN, NODAL, HDAC6, DDHD2, PNP, PRX, LMNA, OPA1, MFN2, SPG21, ABR, LRSAM1, NGF, CA2, ARHGEF1, TTR,
NIPA1, MFN1, ZFYVE27, MBP, HSPB8, PMP2, HSPB3, GDAP1, SACS, GARS1, HSPB1, ALS2, FA2H, SPTLC1, SPG7, MAG, EGR2, BSCL2, KIF1B, CASP8, TFG, OPA3, COIL, ARHGEF10, PNPLA6,
NAV1, SOD1, SETX, KIF5A, REN, PRKN, HINT1, MTMR2, L1CAM, GBA2, SPG11, POLE, MAD2L1BP, RHO, YARS1, FGD4, AARS1, ZFYVE26, GJB1, C3, KIF1A, NAPB, KIN, ERG, NOTO,
SPAST, SH3TC2, HK1, NTRK1, NDRG1, SLC12A6, WASHC5, NEFL, PMP22, DYNC1H1, PLP1, SOX10, SBF1, REEP1, PTEN, LIPE, MTM1, POLG, ALMS1, TG, ERBB2, FIG4, GFAP, FBXW10B, INF2,
MARS1, GAL, PHYH, CYP7B1, FAP, SPART, CYP2U1, TNF, HSPD1, AFG3L2, ATL1, FAS
